diacylglycerol catabolic process
Bos taurus, Gene Ontology annotations

The chemical reactions and pathways resulting in the breakdown of diacylglycerol, a glyceride in which any two of the R groups (positions not specified) are acyl groups while the remaining R group can be either H or an alkyl group.

Identifier: GO:0046340
Synonyms: diacylglycerol breakdown; diacylglycerol catabolism; diacylglycerol degradation; diglyceride catabolism
Parent terms: is a diacylglycerol metabolic process; is a acylglycerol catabolic process
Aspect: biological process
Evidence codes: IBA biological aspect of ancestor; IEA electronic annotation; ISS sequence or structural similarity

Genes annotated directly (6):
- DAGLB (diacylglycerol lipase beta): involved in, IBA
- LIPE (lipase E, hormone sensitive type): involved in, ISS
- DGKD (diacylglycerol kinase delta): involved in, IEA
- DAGLA (diacylglycerol lipase alpha): involved in, IBA; IEA
- AADAC (arylacetamide deacetylase (esterase)): involved in, IBA; IEA
- APOA2 (apolipoprotein A2): involved in, IEA
